Organism: Saccharomyces cerevisiae S288C
Source: Gene Ontology annotations
Aspect: molecular function
Evidence codes: EXP inferred from experiment; IBA biological aspect of ancestor; IDA direct assay; IEA electronic annotation; IGI genetic interaction; IMP mutant phenotype; ISA sequence alignment

Genes annotated directly (16):
- CTM1: enables, IBA; IEA
- EFM1: enables, IMP (has input TEF1) PMID:22522802; IEA; IBA; ISA PMID:20510667
- EFM2 (S-adenosylmethionine-dependent methyltransferase): enables, IMP PMID:22522802; IDA (has input EFT1) PMID:25086354
- EFM3: enables, IDA (has input EFT1) PMID:25086354; IDA PMID:25231979; IBA
- EFM4 (Efm4p): enables, IDA (has input TEF1) PMID:20510667; EXP PMID:38199565; IBA; IEA
- EFM5: enables, IMP (has input TEF1) PMID:25446118; IDA (has input TEF1) PMID:26545399; IEA; IBA
- EFM6: enables, IEA
- NNT1 (S-adenosylmethionine-dependent methyltransferase): enables, IDA (has input TEF1) PMID:26545399; IEA
- RKM1: enables, IDA (has input RPL23A) PMID:16096273; IDA (has input RPL23B) PMID:16096273; IMP (has input RPL23A) PMID:16096273; IMP (has input RPL23B) PMID:16096273; 2 more
- RKM2: enables, IDA PMID:17005568; IEA; IBA
- RKM3: enables, IGI with RKM4 (has input RPL42B) PMID:18957409; IGI with RKM4 (has input RPL42A) PMID:18957409; IMP (has input RPL42B) PMID:18957409; IMP (has input RPL42A) PMID:18957409; 2 more
- RKM4: enables, IGI with RKM3 (has input RPL42B) PMID:18957409; IGI with RKM3 (has input RPL42A) PMID:18957409; IMP (has input RPL42B) PMID:18957409; IMP (has input RPL42A) PMID:18957409; 2 more
- RKM5 (S-adenosylmethionine-dependent methyltransferase): enables, IEA
- SET1 (histone methyltransferase SET1): enables, IGI with DAM1 PMID:16143104; IMP PMID:16143104
- SET5 (S-adenosylmethionine-dependent methyltransferase): enables, IBA
- SET6 (Set6p): enables, IBA

Further genes annotated to more specific terms (9):
BRE2, DOT1, SDC1, SET2, SHG1, SPP1, SWD1, SWD2, SWD3

GO term: protein-lysine N-methyltransferase activity
Catalysis of the transfer of a methyl group from S-adenosyl-L-methionine to the epsilon-amino group of a lysine residue in a protein substrate.
Identifier: GO:0016279
Synonyms: protein (lysine) methyltransferase activity; protein lysine methylase activity
Parent terms: is a protein methyltransferase activity; is a lysine N-methyltransferase activity
Child terms with annotated genes: [cytochrome c]-lysine N-methyltransferase activity (1); histone H3K79 methyltransferase activity (1); histone H3K4 methyltransferase activity (8); histone H3K36 methyltransferase activity (1)
